Organism: Mus musculus
Source: Rat Genome Database disease ontology annotations
Further genes annotated only to more specific terms: 13773
Evidence codes: EXP inferred from experiment; IMP mutant phenotype; ISO sequence orthology

Genes annotated directly (127):
- Muc2 (mucin 2): ISO from CTD PMID:12468628
- Prl (prolactin): ISO from CTD PMID:6280079
- Ptgs2 (prostaglandin-endoperoxide synthase 2): ISO from CTD PMID:10485483; ISO PMID:17675820
- Nppa (natriuretic peptide type A): ISO from CTD PMID:18225537
- Mki67 (antigen identified by monoclonal antibody Ki 67): ISO from CTD PMID:19028472
- Plce1 (phospholipase C, epsilon 1): ISO from CTD PMID:20729852
- Grb7 (growth factor receptor bound protein 7): ISO from CTD PMID:21552421
- Smarcc1 (SWI/SNF related BAF chromatin remodeling complex subunit C1): ISO from CTD PMID:21552421
- Hspa8 (heat shock protein family A (Hsp70) member 8): ISO from CTD PMID:15378696
- Akt2 (Akt serine/threonine kinase 2): ISO from CTD PMID:33129824
- Pcna (proliferating cell nuclear antigen): ISO from CTD PMID:19028472
- Cyp19a1 (cytochrome P450, family 19, subfamily a, polypeptide 1): ISO from CTD PMID:21472143
- Kmt2c (lysine (K)-specific methyltransferase 2C): ISO from CTD PMID:22484628
- Phb1 (prohibitin 1): ISO from CTD PMID:15378696
- Tyrp1 (tyrosinase-related protein 1): ISO from CTD PMID:21552421
- Vegfa (vascular endothelial growth factor A): ISO from CTD PMID:26432044
- Pparg (peroxisome proliferator activated receptor gamma): ISO from CTD PMID:11034103
- Cdkn2a (cyclin dependent kinase inhibitor 2A): ISO from CTD PMID:20135361
- Pik3ca (phosphatidylinositol-4,5-bisphosphate 3-kinase catalytic subunit alpha): ISO from CTD PMID:22484628
- Ncoa3 (nuclear receptor coactivator 3): ISO from CTD PMID:20852035
- Kmt2a (lysine (K)-specific methyltransferase 2A): ISO from CTD PMID:22484628
- Trp53 (transformation related protein 53): EXP from CTD PMID:16247444; ISO from CTD PMID:10797276
- Ogg1 (8-oxoguanine DNA-glycosylase 1): ISO from CTD PMID:19336973
- Ifna1 (interferon alpha 1): ISO from CTD PMID:17198089
- Met (met proto-oncogene, receptor tyrosine kinase): ISO from CTD PMID:20934974
- Stk11 (serine/threonine kinase 11): ISO from CTD PMID:17676035
- Pgam1 (phosphoglycerate mutase 1): ISO from CTD PMID:15378696
- Ptger1 (prostaglandin E receptor 1 (subtype EP1)): ISO from CTD PMID:11751431
- Nat1 (N-acetyl transferase 1): susceptibility, ISO PMID:11266080
- Ptpn11 (protein tyrosine phosphatase, non-receptor type 11): ISO from CTD PMID:26432044
- Tnfrsf10b (tumor necrosis factor receptor superfamily, member 10b): ISO from CTD PMID:21472143
- Rela (Rela proto-oncogene, NFKB subunit): ISO from CTD PMID:34973135
- Fat4 (FAT atypical cadherin 4): ISO from CTD PMID:22484628
- Pgr (progesterone receptor): ISO from CTD PMID:15639718
- Angpt2 (angiopoietin 2): ISO PMID:10373119
- Azgp1 (alpha-2-glycoprotein 1, zinc): ISO from CTD PMID:18978557
- Esr2 (estrogen receptor 2 (beta)): ISO from CTD PMID:17639508
- Kcnq1 (potassium voltage-gated channel, subfamily Q, member 1): ISO from CTD PMID:23975432
- Akt1 (Akt serine/threonine kinase 1): ISO from CTD PMID:33129824
- Ramp2 (receptor (calcitonin) activity modifying protein 2): ISO from CTD PMID:17671114
- Selenbp1 (selenium binding protein 1): ISO from CTD PMID:14991897
- Abl1 (Abl proto-oncogene 1, non-receptor tyrosine kinase): ISO from CTD PMID:21472143
- Hdac3 (histone deacetylase 3): ISO from CTD PMID:34973135
- Erbb2 (erb-b2 receptor tyrosine kinase 2): ISO from CTD PMID:21673877
- Ghrl (ghrelin): ISO from CTD PMID:21472143
- Pycard (PYD and CARD domain containing): ISO from CTD PMID:16778195
- Cyp26a1 (cytochrome P450, family 26, subfamily a, polypeptide 1): ISO from CTD PMID:18059332
- Apc (APC, WNT signaling pathway regulator): ISO PMID:11677205; ISO from CTD PMID:15639718
- Plau (plasminogen activator, urokinase): ISO from CTD PMID:10467400
- Myc (Myc proto-oncogene, bHLH transcription factor): ISO from CTD PMID:26432044
- Msln (mesothelin): ISO from CTD PMID:11751476
- Cxcl15 (C-X-C motif chemokine ligand 15): ISO from CTD PMID:18307536
- Ddr1 (discoidin domain receptor family, member 1): ISO from CTD PMID:21552421
- Fen1 (flap structure specific endonuclease 1): susceptibility, IMP PMID:12119409
- Ccn2 (cellular communication network factor 2): ISO from CTD PMID:21552421
- Ckb (creatine kinase, brain): ISO from CTD PMID:15378696
- Hmox1 (heme oxygenase 1): susceptibility, ISO PMID:15688187
- Tpm3 (tropomyosin 3, gamma): ISO from CTD PMID:15378696
- Sod2 (superoxide dismutase 2, mitochondrial): ISO from CTD PMID:12907644
- Cdkn1c (cyclin dependent kinase inhibitor 1C): ISO from CTD PMID:21552421
- Spp1 (secreted phosphoprotein 1): ISO from CTD PMID:20495387
- Nos3 (nitric oxide synthase 3, endothelial cell): ISO from CTD PMID:21472143
- Birc5 (baculoviral IAP repeat-containing 5): ISO from CTD PMID:26432044
- Alox12b (arachidonate 12-lipoxygenase, 12R type): ISO from CTD PMID:30258081
- Id3 (inhibitor of DNA binding 3): ISO from CTD PMID:21552421
- Tcf7l2 (transcription factor 7 like 2, T cell specific, HMG box): ISO from CTD PMID:21892161
- Cyp2a5 (cytochrome P450, family 2, subfamily a, polypeptide 5): ISO from CTD PMID:12115524
- Eef2 (eukaryotic translation elongation factor 2): ISO from CTD PMID:21554491
- Gpx3 (glutathione peroxidase 3): ISO from CTD PMID:21552421
- Ccnd1 (cyclin D1): ISO from CTD PMID:26432044
- Gast (gastrin): ISO from CTD PMID:3952654
- Fgf9 (fibroblast growth factor 9): ISO from CTD PMID:20464547
- Rassf1 (Ras association (RalGDS/AF-6) domain family member 1): ISO from CTD PMID:15639718
- Tnf (tumor necrosis factor): ISO from CTD PMID:1733439
- Strap (serine/threonine kinase receptor associated protein): ISO PMID:16778189
- Gmpr2 (guanosine monophosphate reductase 2): ISO from CTD PMID:15378696
- Runx3 (runt related transcription factor 3): ISO from CTD PMID:21552421
- Rarb (retinoic acid receptor, beta): ISO from CTD PMID:14656941
- Gstm1 (glutathione S-transferase, mu 1): susceptibility, ISO PMID:1988177
- Pawr (pro-apoptotic WT1 regulator): ISO from CTD PMID:15877079
- Apoa1 (apolipoprotein A-I): ISO from CTD PMID:15378696
- Trp63 (transformation related protein 63): ISO from CTD PMID:20871597
- Cyp7b1 (cytochrome P450, family 7, subfamily b, polypeptide 1): ISO from CTD PMID:17639508
- Bcl2 (B cell leukemia/lymphoma 2): ISO from CTD PMID:21472143
- Cebpb (CCAAT/enhancer binding protein beta): ISO from CTD PMID:34973135
- Ca2 (carbonic anhydrase 2): ISO from CTD PMID:15378696
- Kras (Kras proto-oncogene, GTPase): ISO from CTD PMID:11745231
- Nfkb1 (nuclear factor of kappa light polypeptide gene enhancer in B cells 1, p105): ISO from CTD PMID:19028472
- Arid1a (AT-rich interaction domain 1A): ISO from CTD PMID:22484628
- Hrh4 (histamine receptor H4): ISO from CTD PMID:22363581
- Egfr (epidermal growth factor receptor): ISO from CTD PMID:20934974
- Stat5a (signal transducer and activator of transcription 5A): ISO from CTD PMID:20235097
- Vti1a (vesicle transport through interaction with t-SNAREs 1A): ISO from CTD PMID:21892161
- Esr1 (estrogen receptor 1 (alpha)): ISO from CTD PMID:15639718
- Il1b (interleukin 1 beta): ISO from CTD PMID:19028472
- Kdr (kinase insert domain protein receptor): ISO from CTD PMID:21472143
- Hoxa10 (homeobox A10): ISO from CTD PMID:21670700
- Dapk1 (death associated protein kinase 1): ISO from CTD PMID:15172992
- Pten (phosphatase and tensin homolog): ISO from CTD PMID:17909629
- Krt8 (keratin 8): ISO from CTD PMID:15378696
- Sphk1 (sphingosine kinase 1): ISO PMID:16319132
- Gkn1 (gastrokine 1): ISO from CTD PMID:15378696
- Sycp1 (synaptonemal complex protein 1): ISO from CTD PMID:14991579
- Ceacam1 (CEA cell adhesion molecule 1): ISO from CTD PMID:21552421
- Casp8 (caspase 8): ISO from CTD PMID:21472143
- Stat3 (signal transducer and activator of transcription 3): ISO from CTD PMID:19028472
- Mmp14 (matrix metallopeptidase 14 (membrane-inserted)): ISO from CTD PMID:21472143
- Dnmt1 (DNA methyltransferase 1): ISO from CTD PMID:17571247
- Ctnnb1 (catenin beta 1): ISO from CTD PMID:10965019
- Eno1 (enolase 1, alpha non-neuron): ISO from CTD PMID:15378696
- Apoe (apolipoprotein E): ISO from CTD PMID:20430468
- Cyp2e1 (cytochrome P450, family 2, subfamily e, polypeptide 1): ISO from CTD PMID:16142352
- Mtor (mechanistic target of rapamycin kinase): ISO from CTD PMID:18058806
- Efemp1 (epidermal growth factor-containing fibulin-like extracellular matrix protein 1): ISO from CTD PMID:17671114
- Egf (epidermal growth factor): ISO from CTD PMID:23064031
- Lta4h (leukotriene A4 hydrolase): ISO PMID:12865451
- Robo1 (roundabout guidance receptor 1): ISO from CTD PMID:17671114
- Alox5 (arachidonate 5-lipoxygenase): ISO from CTD PMID:30258081
- Prkd1 (protein kinase D1): ISO from CTD PMID:25240283
- Ace (angiotensin I converting enzyme): ISO from CTD PMID:21552421
- Ca1 (carbonic anhydrase 1): ISO from CTD PMID:15378696
- Tgfb1 (transforming growth factor, beta 1): ISO from CTD PMID:17418594
- Ugt2b1 (UDP glucuronosyltransferase 2 family, polypeptide B1): ISO from CTD PMID:17416778
- Mpp1 (membrane protein, palmitoylated): ISO from CTD PMID:21552421
- Nr1i2 (nuclear receptor subfamily 1, group I, member 2): ISO from CTD PMID:21977915
- Hspd1 (heat shock protein 1 (chaperonin)): ISO from CTD PMID:15378696
- Krt20 (keratin 20): ISO from CTD PMID:15378696

Disease: adenocarcinoma
A carcinoma that has material basis in abnormally proliferating cells, derives from epithelial cells, which originate in glandular tissue.
Identifier: DOID:299
Synonyms: adenocarcinomas; basal cell adenocarcinoma; basal cell adenocarcinomas; oxyphilic adenocarcinoma; oxyphilic adenocarcinomas
Parent terms: is a carcinoma
Child terms with annotated genes: colorectal adenocarcinoma (3145); large intestine adenocarcinoma (3100); breast lobular carcinoma (15); gastroesophageal adenocarcinoma (2); thyroid gland adenocarcinoma (8305); pancreatic endocrine carcinoma (16); prostate adenocarcinoma (51); endometrial adenocarcinoma (23); acinar cell carcinoma (3); mucinous adenocarcinoma (10); cystadenocarcinoma (11043); papillary adenocarcinoma (8298); cutaneous Paget's disease (1); breast adenocarcinoma (14); signet ring cell adenocarcinoma (4); gallbladder adenocarcinoma (4); choriocarcinoma (7); cervical adenocarcinoma (5); ovary adenocarcinoma (11043); gastric adenocarcinoma (63); lung adenocarcinoma (347); adrenocortical carcinoma (531); scirrhous adenocarcinoma (1); pancreatic adenocarcinoma (977); renal cell carcinoma (6460); clear cell adenocarcinoma (4); adenosquamous carcinoma (4); bile duct adenocarcinoma (2337); small intestine adenocarcinoma (4); esophagus adenocarcinoma (53); tubular adenocarcinoma (3); nasal cavity adenocarcinoma (1); adenocarcinoma in situ (1); hepatocellular carcinoma (5217); eccrine porocarcinoma (2); Carcinoid Tumor (31); Ductal Carcinoma (247)
